Organism: Homo sapiens
Source: Harmonizome dataset PFOCR Pathway Figure Associations 2024
Set type: pathway
Association: protein-pathway associations extracted from figures in published literature
Measurement: association by literature curation

Genes (10):
- SOX9 (SRY-box transcription factor 9)
- RXRA (retinoid X receptor alpha)
- HLA-F (major histocompatibility complex, class I, F)
- EIF4E (eukaryotic translation initiation factor 4E)
- HIF1A (hypoxia inducible factor 1 subunit alpha)
- ABCG2 (ATP binding cassette subfamily G member 2 (JR blood group))
- NR4A3 (nuclear receptor subfamily 4 group A member 3)
- ANPEP (alanyl aminopeptidase, membrane)
- EMX2 (empty spiracles homeobox 2)
- CEACAM5 (CEA cell adhesion molecule 5)

Gene set: PMC2628394__F15
Biological network representing the schizophrenia p-value ranking (Pathway Figure Optical Character Recognition, )
Study: PMC2628394
Link: https://pfocr.wikipathways.org/figures/PMC2628394__F15.html
